Set: fatty acid beta-oxidation multienzyme complex
Species: Homo sapiens
Database: Harmonizome dataset COMPARTMENTS Text-mining Protein Localization Evidence Scores
Description: A multienzyme complex possessing three kinds of enzymes that catalyze the chain reactions in the fatty acid beta-oxidation cycle, enoyl-CoA hydratase (ECH), 3-hydroxyacyl-CoA dehydrogenase (HACD), and acetyl-CoA C-acyltransferase (KACT). (Gene Ontology, GO_0036125)
Set type: cellular component
Association: protein-cellular component associations from automated text-mining of biomedical literature
Measurement: association by text-mining

Genes (68):
MTHFD1L MTHFD1 GART HADHA BPGM ECI2 ECI1 ALDH1L2 PAICS ACAA1 SHMT1 GRIP2 ECHS1 NDUFA10 ACOT2 LCLAT1 ACADSB ACADL HSD17B1 ACADM PLEKHB1 SHMT2 MTRR GBE1 FTCD
MTHFR MTR ATP5F1A SLC22A1 TSPAN1 ACADVL DLST ACAA2 SLC46A1 HADHB DHFR PGAM2 EHHADH KYAT1 HADH MDH2 MDH1 PGAM1 FGF19 AMPD1 TAFAZZIN FOLR1 CAT ACAT1 CYP2E1
HSPE1 HSD17B1P1 PRMT1 PAPSS1 UGT1A3 UGT1A7 UGT1A10 UGT1A4 UGT1A5 UGT1A8 UGT1A9 SIAE HSPA9 TARDBP IMMT DECR1 UGT1A1 PHB1
